maintenance of epithelial cell apical/basal polarity
Homo sapiens, Harmonizome dataset GO Biological Process Annotations 2023

The maintenance of the apicobasal polarity of an epithelial cell. (Gene Ontology, GO_0045199)

Link: http://amigo.geneontology.org/amigo/term/GO_0045199
Set type: biological process
Association: gene-biological process associations from curated gene annotations
Measurement: association by literature curation

Genes (9):
- CRB2 (crumbs cell polarity complex component 2)
- LIN7C (lin-7 cell polarity scaffold C)
- LIN7A (lin-7 cell polarity scaffold A)
- WDR1 (WD repeat domain 1)
- ANK1 (ankyrin 1)
- NHERF1 (NHERF family PDZ scaffold protein 1)
- PDZD11 (PDZ domain containing 11)
- LIN7B (lin-7 cell polarity scaffold B)
- PDCD6IP (programmed cell death 6 interacting protein)
